Set: PMC8456117-Table1.XLSX-Down-trend-geneSymbol
Species: Homo sapiens
Database: Enrichr library Rummagene signatures
Study: PMC8456117
Set type: gene sets mined from supplementary tables of open-access papers
Resource: https://rummagene.com/

Labelled down (521):
ABCC3, ACSL3, ADAMTS14, ADAMTS2, ADAMTSL3, ADCY8, ADGRA2, ADGRB2, ADGRD1, ADGRL3, ADRA2A, ADRB2, AGT, AIFM3, AIPL1, AKR1D1, ALCAM, ALDOB, ALKAL2, ANGPT4, ANGPTL7, ANKRD34B, ANPEP, ANTXR1, AOX1,
AP1S2, APELA, APOD, ARHGAP20, ARHGAP25, ARHGAP28, ARHGAP40, ARL14, ARNT2, ASAP1, ASB2, ASCL1, ASIC1, ATG10, ATP10D, ATP11C, B3GNT7, BCAN, BCHE, BCL11B, BEST3, BGLAP, BMP3, BMP5, BMPR1B,
BMX, BOC, C1QL1, C1QTNF2, C1QTNF5, C1S, C2CD4C, C3AR1, CA10, CA8, CACNA1H, CADM1, CALHM6, CAMK1D, CASR, CBFA2T3, CCDC3, CCDC88A, CCK, CCKBR, CCL4, CCL4L1, CCL4L2, CCN2, CCN4,
CCR5, CD109, CDC14B, CDC14C, CDC42EP4, CDH11, CDH19, CDK14, CDKL5, CEMIP, CHAC1, CHAD, CHODL, CHRD, CHRDL1, CHRNA4, CHRND, CHST13, CILP2, CITED2, CLDN11, CLEC3B, CLU, CMKLR1, CNGA3,
CNMD, CNR1, CNTFR, COCH, COL10A1, COL11A1, COL15A1, COL20A1, COL28A1, COL5A1, COL9A1, COL9A2, COL9A3, COLGALT2, COMT, COMTD1, CORIN, CORO2B, CPA6, CPE, CPNE4, CPNE8, CRISPLD1, CRISPLD2, CSMD3,
CSRNP1, CTXN1, CYBRD1, CYGB, CYP24A1, CYP26A1, CYP7B1, CYTH4, CYTL1, DAAM2, DAB2, DDIT4, DHRS3, DLC1, DLGAP3, DOCK4, DOK7, DPP4, DPYS, DPYSL4, DSE, DSEL, DUSP29, EBF3, ECM2,
ECRG4, EDA, EEIG1, EGFL6, ELL, EPDR1, EPHB1, EPYC, ETS1, ETS2, EVA1B, FAM13A, FAM20A, FAM20C, FAP, FAT4, FBLN5, FBLN7, FGFR1, FGFR2, FGFR4, FGL2, FHL2, FLI1, FMOD,
FNDC3B, FOXF2, FOXL1, FOXO3, FOXP2, FOXP4, FREM1, FRMPD3, FRZB, FTO, FZD2, FZD9, G0S2, GADD45A, GAS1, GASK1A, GCG, GCNT4, GDF10, GFPT2, GJA1, GJA3, GJC2, GLI2, GLT8D2,
GLUL, GNG7, GPER1, GPM6A, GPR17, GPR34, GPR88, GRB14, GREM1, GREM2, GRIK1, GRIK2, GRIN2A, GRIN3A, GRM8, GYPC, HCLS1, HIVEP2, HMOX1, HNF4G, HOXA1, HOXA2, HOXB7, HPX, HRH4,
HTR2A, HTR2B, HTR7, IBSP, IGSF10, IGSF21, IL17D, IL33R, IL34, ING2, INHBB, INPP4B, IP6K3, IQSEC1, IRX1, IRX2, ITGA11, ITGBL1, IYD, KALRN, KCNA2, KCNA3, KCNJ15, KCNJ4, KCNK5,
KCNQ5, KCNT1, KCTD4, KHDRBS3, KIAA0040, KIRREL1, KLF2, KLF3, KLF4, KLHL29, KLHL5, KRT20, KY, LAMP5, LGALSL, LIMD2, LOXL1, LPAR4, LRAT, LRCH1, LRIG3, LRP1B, LRRC15, LRRC3B, LRRC7,
LTBP2, LUZP2, MAB21L1, MAEA, MAF, MAN1C1, MAN2A1, MAP3K3, MARCO, MBTD1, MDFI, MECOM, MEOX2, MFAP2, MFRP, MILR1, MIOX, MKX, MMP2, MMP23B, MOV10L1, MPEG1, MRC2, MTSS1, MXRA8,
MYCBPAP, MYO1D, MYOC, MYOM1, NAALADL2, NFIB, NGFR, NID1, NINJ1, NMT2, NOAZFP, NOG, NPNT, NPR2, NPR3, NPW, NPY2R, NRIP3, NRP1, NRP2, NTSR1, NXPH1, NXPH3, OGN, OLFML1,
OLFML3, OPRL1, OSMR, OSTN, P2RY1, P2RY12, P4HA3, PACSIN3, PAG1, PALM2AKAP2, PANK4, PAX1, PAX3, PCDH8, PCDHGC3, PCMTD1, PDE1A, PDE3A, PDGFC, PDGFRB, PDGFRL, PDIA5, PDK4, PDLIM5, PEAR1,
PEF1, PENK, PGF, PGM1, PHACTR4, PHLDB2, PI15, PID1, PIK3C2G, PIK3R1, PKD1, PLEKHA6, PLPP4, PLTP, POU3F3, POU3F4, PPARG, PPL, PRDM5, PREX1, PREX2, PRICKLE2, PRKAA2, PROK1, PRSS12,
PRSS56, PSD2, PTGER3, PTGES, PTH1R, PTPN7, PTPRM, PTPRU, PYGO1, RAD21L1, RARB, RARRES1, RASD1, RBBP7, RBM43, RBP4, RECK, REPS2, RFLNA, RGS11, RICTOR, RIF1, RIN2, RIN3, RLBP1,
RND2, RNF144B, ROBO3, RPP25, RSPO1, RSPO2, RSPO3, RSPO4, RXFP1, SAMD4A, SBSPON, SCARA3, SCARF2, SCN2B, SCPEP1, SEMA3A, SEMA3D, SEPTIN11, SEPTIN5, SERPINE2, SERPINF1, SERPING1, SERTAD4, SFMBT1, SH3KBP1,
SH3RF3, SHF, SLC12A5, SLC13A5, SLC16A1, SLC16A12, SLC1A2, SLC26A2, SLC2A9, SLC35F2, SLC38A6, SLC49A4, SLC4A5, SLC4A7, SLC51A, SLC7A2, SLCO1A2, SMIM33, SMOC1, SMPX, SNED1, SNTG1, SOD3, SORCS2, SOX5,
SOX8, SPARC, SPRN, SRGAP3, SRXN1, SST, SSTR5, STAB1, STEAP2, STXBP5L, SULF1, SYDE2, SYNDIG1, SYNM, SYT6, SYTL4, SYTL5, TAFA2, TAFA5, TAL2, TBC1D1, TBX18, TCERG1L, TCF3, TG,
TGM2, THBS4, THSD7A, TIAM2, TIMP2, TIMP4, TINAGL1, TMC1, TMC3, TMEM132C, TMEM150A, TMEM178B, TMEM200C, TMEM47, TMTC1, TNFAIP6, TNIK, TNMD, TNR, TOX, TPD52L1, TRIM54, TRMT9B, TRPC6, TSPAN6,
TWIST1, UAP1L1, UEVLD, UNC13C, UNC5B, VCAM1, WFDC1, WFIKKN2, WIPF1, WNT4, WWP2, WWTR1, XDH, YJEFN3, ZBTB16, ZBTB20, ZFHX4, ZFPM2, ZIC1, ZIC2, ZIC5
